# P00017 DNA replication

Organism: Mus musculus
Source: miEAA, miRWalk Pathways mature

microRNAs (6):
mmu-miR-133a-3p, mmu-miR-17-5p, mmu-miR-1a-3p, mmu-miR-206-3p, mmu-miR-301b-3p, mmu-miR-425-5p
